KIAA1429
Homo sapiens, miEAA, NPInter mature

microRNAs (40):
- hsa-miR-224-5p
- hsa-miR-103a-2-5p
- hsa-miR-4458
- hsa-miR-15b-5p
- hsa-miR-195-3p
- hsa-miR-200c-3p
- hsa-miR-16-1-3p
- hsa-miR-320d
- hsa-miR-92a-1-5p
- hsa-miR-375-3p
- hsa-miR-665
- hsa-miR-494-3p
- hsa-miR-493-5p
- hsa-miR-668-3p
- hsa-miR-92b-3p
- hsa-miR-320b
- hsa-miR-503-3p
- hsa-miR-615-3p
- hsa-miR-320c
- hsa-miR-4735-5p
- hsa-miR-370-3p
- hsa-miR-1224-3p
- hsa-miR-5688
- hsa-miR-497-3p
- hsa-miR-382-5p
- hsa-miR-1251-5p
- hsa-miR-223-3p
- hsa-miR-18b-5p
- hsa-miR-330-3p
- hsa-miR-877-3p
- hsa-miR-200b-5p
- hsa-miR-424-5p
- hsa-miR-495-3p
- hsa-miR-429
- hsa-miR-193b-3p
- hsa-miR-25-3p
- hsa-miR-4429
- hsa-miR-655-3p
- hsa-miR-18a-3p
- hsa-miR-4500
